TP53BP1 (Homo sapiens): relations recorded in MSigDB transcription factor motif sets

TP53BP1 has its expression controlled by AR; ESRRA; HNF4A; LEF1; MIF; PAX4; PITX2; POU2F1; PPARG; REPIN1; RFX1; SP1; SREBF1; TCF3; TFAP4; VSX1; YY1; ZIC2.